GO term: regulation of intestinal epithelial structure maintenance
Species: Sus scrofa
Database: Gene Ontology annotations
Description: Any process that modulates the rate, frequency, or extent of intestinal epithelial structure maintenance, a tissue homeostatic process required for the maintenance of the structure of the intestinal epithelium.
Identifier: GO:0060730
Parent terms: is a regulation of digestive system process
Regulates: regulates intestinal epithelial structure maintenance
Child terms with annotated genes: positive regulation of intestinal epithelial structure maintenance (1)
Aspect: biological process
Evidence codes: IEA electronic annotation

Genes annotated directly (1):
- NEUROD1 (neuronal differentiation 1): involved in, IEA

Further genes annotated to more specific terms (1):
SLC22A5
